# proteinosis

Organism: Homo sapiens
Source: Harmonizome dataset GeneRIF Biological Term Annotations
Set type: biological term
Association: gene-biological term associations from literature-supported statements describing functions of genes
Measurement: association by literature curation

disordered protein formation and distribution, especially manifested by the accumulation of excess or abnormal proteins in tissues (Mammalian Phenotype Ontology, MP_0010999)

Genes (11):
- ABCG1 (ATP binding cassette subfamily G member 1)
- CSF2 (colony stimulating factor 2)
- CSF2RA (colony stimulating factor 2 receptor subunit alpha)
- CSF2RB (colony stimulating factor 2 receptor subunit beta)
- CTSH (cathepsin H)
- ECM1 (extracellular matrix protein 1)
- IL10 (interleukin 10)
- NAPSA (napsin A aspartic peptidase)
- SFTPA1 (surfactant protein A1)
- SFTPB (surfactant protein B)
- SFTPD (surfactant protein D)
